# allergic disease

Organism: Homo sapiens
Source: DISEASES (Jensen lab), experiments channel; confidence from 1 to 5
Further genes annotated only to more specific terms: 712

An immune system disease that is an exaggerated immune response to allergens, such as insect venom, dust mites, pollen, pet dander, drugs or some foods.

Genes annotated directly (2):
- LYSMD3 (LysM domain containing 3): confidence 1, TIGA
- ADGRV1 (adhesion G protein-coupled receptor V1): confidence 1, TIGA

Identifier: DOID:1205
Synonyms: allergic hypersensitivity disease; allergic reaction; allergic reactions; allergies; allergy; atopy
Parent terms: is a immune system disease
Child terms with annotated genes: erythema multiforme (64); drug allergy (64); gastrointestinal allergy (4); Delayed Hypersensitivity (163); Immediate Hypersensitivity (680)
